Transcription factor: NKRF (NFKB repressing factor)
Species: Homo sapiens
Database: ChEA3 tissue library, osteoblast
Content: genes co-expressed with the factor in samples of this tissue

Co-expressed genes (300):
NUFIP1, RPAP3, EIF3J, OSBPL11, PPP1R8, STRAP, ABCE1, MORF4L1, USP14, PPP2R2A, PPP3R1, UBE2K, FASTKD5, DDX21, ABRAXAS2, LTV1, SMIM13, CHUK, E2F3, DYNC1LI1, YRDC, ZNF670, PLAA, RIOK2, API5,
CCT6A, LSM11, OTUD6B, PSMD1, DIMT1, DDX1, CCNJ, RNGTT, C10orf88, PITPNB, NUS1, ARPC2, MPHOSPH10, GSPT1, MARS2, TDG, EIF4E2, CALM2, OGFOD1, PODXL2, ARMC1, TRMT10A, YWHAB, PSME3, RRN3,
DLD, RPRD1A, DYNC1I2, YWHAZ, MTMR6, DHX33, PACC1, TRIP4, UBE2G1, CNOT6, PLEKHB2, JADE3, UBE2A, YWHAG, ACTR2, STK26, RINT1, ATG4A, CAPZA1, SHLD3, DEGS1, PSMC2, COIL, POLR3F, MEMO1,
TIMM17A, MAPRE1, DDX31, YTHDF2, MARCHF5, PSMD12, PAK2, DOLPP1, PUS7, PITPNA, DCUN1D5, CUL2, POLR1F, EIF2S1, GTPBP4, ZC3HC1, EI24, CCDC43, GNL2, KPNA1, ZNF749, DDX20, FBXO45, AIFM1, SLC25A14,
HNRNPR, IMPA1, RNF182, NAA15, DKC1, KPNA3, SPCS2, GNL3, PBDC1, ASIC1, ZNF416, SRP72, BRF2, TRMT6, RP11-366M4.11, ZBTB9, ARF4, PSMD11, RP11-501C14.7, LRRC40, ACTR3, PPP2CB, FCF1P2, CAP1, PPTC7,
WDR3, TBCE, CCT8, PAPOLA, SLC18A2, SELENOI, TIPRL, NOLC1, CENPBD1P, CFAP184, TSPAN12, DERL2, AAGAB, LARP4, BAZ1A, YME1L1, MRPS35, PDSS1, WDR1, SMNDC1, MTNAP1, DCAF12, RSU1, TSLP, MYL12A,
RABIF, WNK3, ZNF256, SNX4, PGM2, DLAT, PWP1, SYNCRIP, DNAJB11, KIFBP, TOMM20, BZW2, SELENOS, MRFAP1, NIPA2, CORO1C, SPRTN, FARSB, DNAJB6, PAK1IP1, PDCD1LG2, SDAD1, RP11-73M18.2, TAF5L, TAF11,
TSLIG3A, MEAF6, USP27X, SLC25A15, RAC1, DHX15, ARHGAP42, ZUP1, CTD-2021K4.1, DESI1, AP3M1, MOB4, GOLT1B, DDX10, CCDC112, ZBTB18, WDR77, MTMR2, PSMD6, HEATR3, MED4, CHST10, PUM3, EIF1AX, PPP2CA,
B4GALNT1, DIAPH3, GNB1, DNM1L, HDAC2, PALD1, SUCLA2, NOL11, LEPROTL1, SRP54, GORASP2, CCNJL, GPATCH11, CDC23, NIFK, PIGW, AL022067.1, BCL11A, SSR3, SRPK1, RANBP6, TOMM70, IKZF5, INTS12, NSUN2,
C11orf58, IREB2, PIERCE1, CBL, MTERF3, NAF1, CCNE1, MLLT11, NFYA, URB2, RP11-686D22.3, CFL2, TOMM40L, MYL12B, LGALSL, CCDC47, VTA1, MSL3B, PINX1, LRRC59, GTF2B, SBDS, UTP3, MSN, DCAF13,
PIGU, METAP1, CFAP58, ZNF35, AC006449.1, AC006449.2, GLMN, HARS1, SNRNP27, GSKIP, DDX18, PGBD1, HDX, UPRT, LAPTM4B, ABCA11P, AMD1, EIF2B3, TARDBP, C5orf22, MRPL19, DHX36, FAM27B, GDAP1, MED12L,
CDK8, UQCC6, PPP6C, MED14, ENOPH1, B3GNT2, NKAPL, TCP1, OBI1, UBASH3B, NOL10, CHORDC1, RGPD3, TSN, TOP1, NREP, RIOX2, YWHAH, BAK1, TFCP2, SLC25A17, UBE2L3, ZNF569, UBQLN1, BLMH
